Organism: Homo sapiens
Source: MSigDB 2026.2.Hs, GO biological process

Members (44):
CASP14, CDH3, CDSN, CERS3, FLG, IVL, KLK5, KRT1, KRT10, KRT16, KRT2, KRT3, KRT4, KRT5, KRT6A, KRT6B, KRT6C, KRT7, KRT71, KRT72, KRT73, KRT74, KRT75, KRT76, KRT77,
KRT78, KRT79, KRT80, KRT81, KRT82, KRT83, KRT84, KRT85, KRT86, KRTAP6-1, KRTAP6-2, KRTAP6-3, LIPK, LIPM, LIPN, PI3, SPRR1A, SPRR2E, TGM1

Gene set: GOBP_KERATINIZATION
keratinization
Exact source: GO:0031424
